# increased histone H4-K12 acetylation at centromere central core during vegetative growth

Organism: Schizosaccharomyces pombe
Source: PomBase single-locus phenotype annotations

A cellular process phenotype observed in the vegetative growth phase of the life cycle in which acetylation of lysine at position 12 of histone H4 at the central core of the centromeric regions occurs to a greater extent than normal.

Genes whose perturbation gives this phenotype (3):
- hrp1 (CENP-A chaperone, CHD family Hrp1): hrp1delta (deletion, microscopy) PMID:15908586
- mcl1 (DNA polymerase alpha accessory factor Mcl1): mcl1-101 (amino_acid_mutation, Not assayed or wild type, Chromatin immunoprecipitation experiment) PMID:18493607
- pol1 (DNA-directed DNA polymerase alpha catalytic subunit POL1): swi7-H4 (unknown, Not assayed or wild type, Chromatin immunoprecipitation experiment) PMID:18493607

Identifier: FYPO:0007314
Synonyms: increased histone H4-K12 acetylation at centromeric central core during vegetative growth; increased histone H4K12 acetylation at centromere central core during vegetative growth
Parent terms: is a increased histone H4-K12 acetylation at centromere during vegetative growth
